Gene set: WM-266-4
Species: Homo sapiens
Database: Enrichr library DepMap CRISPR GeneDependency CellLines 2023
Set type: genes whose CRISPR knockout reduces the fitness of a cancer cell line
Resource: https://depmap.org/

Genes (533):
MRPL14, PGLS, CEP55, KIAA2013, NDUFAF7, CMC1, DYRK1A, SPATA31A7, LCMT1, CTAGE9, TUBA3C, GOLGA8R, NAA40, GUCA2A, GON4L, ATP5PO, EMC2, NDUFA13, NDUFS1, H1-2, ARID1A, BRAF, VKORC1L1, TAF3, COXFA4,
GFM2, ZMYND8, WDTC1, DOT1L, ECSIT, CTDNEP1, SLC25A38, PDCD6, MBTPS2, INTS10, GTF2H5, PHF12, PRCC, MRPS28, KEAP1, MT1HL1, IGLON5, MRPL47, TAF6L, DDA1, TFAP2A, LRRC37A2, TBX2, MRPS27, PTDSS1,
MRPL20, ANKRD49, PRAMEF18, CD101, FKBP4, CD2BP2, CXCL2, DUSP4, LSM12, PDSS1, XAGE3, H3-4, NDUFV1, MED16, EGLN1, MPHOSPH8, LEMD3, CHD1, MRPL3, MRPL44, HSPA14, TIPRL, BCOR, ELMO2, MRPS9,
PPP2R2A, KRTAP4-3, NIPBL, COX6B1, PTK2, MTG1, COX18, TAF4, ADAT3, MKI67, OR6C6, BRD1, MAPKAP1, ZNF687, NOL3, SEPSECS, HSD17B10, TSFM, SCYL1, SIGMAR1, GFM1, EP300, TMSB10, TPM2, UQCC1,
GLRX5, KCNA10, CHCHD5, RPIA, TXNDC17, ZBTB7A, STK40, CIMAP3, FRG2C, CSH2, FBLIM1, CCDC74B, MZT2B, UBE2G2, MRPS26, AARS2, MYBPHL, OR7G3, AIFM1, IBA57, TOR2A, UBIAD1, NSMCE2, EPOP, MRPL9,
CRTC2, TBL1XR1, NR2C2AP, PPIH, KCTD10, TUBE1, ZEB2, C17orf58, STARD7, NME6, SOX10, LLPH, ZFX, CDK6, FAHD2A, TIMM17A, NDUFA6, C1QTNF9B, MRPL23, IFITM2, NGRN, COX5B, ISCA1, RHOC, HOXD9,
UBE2S, MRPL24, DNAJA1, MRPL19, DUXA, DPH2, MRPS6, PYURF, YEATS2, POGZ, OR2V1, CIT, RING1, MRPL46, TSC22D2, OLFML3, FBXO28, ZC3H10, RBM10, ZNF622, PMVK, PRPF39, TAF13, MORC2, MITF,
PARS2, RSRC2, NDUFAF4, KRTAP5-3, SCNM1, H2BC3, C3orf38, SLC31A1, MED7, DRAP1, H2AC7, FAF2, COQ2, CNOT2, TIMM8A, BMPR1A, ZWILCH, PDCD5, PDS5B, GJA3, ARMC5, SYNCRIP, H2BC10, TXNL1, MEN1,
MRPS18B, H2AC25, XRCC4, DOCK7, RPUSD4, MAFK, ACTR5, TEDC1, UBE2Z, FERMT2, MAML2, BTAF1, MRPL11, OR4C46, TYRO3, FUT4, CDS2, MRPL2, KIF22, MANF, SNRNP48, MAP2K2, EARS2, TCERG1, SETX,
MICOS10, ARHGEF5, CEP43, TRUB2, RPL22L1, MEF2C, WDR73, ATP5ME, H2AC21, TAFAZZIN, ADRM1, ACD, MED10, CRAMP1, TRIM28, UQCRQ, SAMD4A, SCARF2, SEPHS2, MRPL40, ACAD9, REV3L, H3C7, HIGD2A, CEP131,
ALX3, HSD17B12, NDUFA10, EED, ATXN7L3, MBTD1, TXNRD1, GLRX3, MRPL42, PI4KB, COA6, MRPL50, MKRN1, KDSR, CCDC43, TSPYL5, NDUFA2, ESRRA, EHMT1, MRPL18, SUPT7L, BLTP2, MRPS30, COX10, MRPL30,
MICALL1, STT3A, BRD2, MZT2A, CPT2, LARS2, SLC4A5, CA5A, WARS2, SURF4, MTRF1L, MCMBP, CEP68, NAF1, AASDHPPT, FASN, KLF16, TADA1, MED23, C1QBP, COASY, GTPBP8, H2BC14, ADNP, SLC25A26,
FPGS, MRPL15, MED15, CCDC12, CS, GATAD2A, STOML2, RARS2, CAND1, NDUFB4, TADA3, MED13L, COX4I1, ATP5PF, MEAF6, COA5, ELAVL1, KRTAP4-8, TIMMDC1, NOA1, YME1L1, POLG2, ARHGAP11A, DERL2, PPARGC1B,
CTRB2, PPME1, FOXRED1, ZNF236, INTS14, DNLZ, CNN2, ELOA, H3C1, SUZ12, SLC39A10, DET1, NDUFB11, MMGT1, MRPL12, COG4, TRIM9, KAT7, TUFM, PRDM10, MRPS2, OR8A1, HOXD13, PPM1D, MBLAC1,
KRTAP10-9, FASTKD5, MRPL17, CASC3, KLHL11, PCM1, ZNF143, COX19, HARS2, SUPT20H, PIK3CB, ARPC2, MRPS31, TDP2, STAMBP, MRPS35, MAP2K1, CLK2, MRPS15, RCC1L, MORF4L1, MRPL16, NDUFB2, MSL1, KATNB1,
TFAP2C, DPY30, MRPL28, CPOX, SOWAHC, NAA38, UQCC2, MRPS25, NPEPPS, COA3, COX11, TAF5L, MRPL1, DAZAP1, KHSRP, COP1, PPM1G, TWNK, SETD1B, MRM2, KIF18B, CEP350, POT1, TEPSIN, NDUFAF3,
NRAS, CCS, GATC, PSME3, QRSL1, BOLA3, NDUFS7, SLC4A7, HIKESHI, TMEM41B, MTCL2, COX6C, KIF14, TADA2B, METTL17, KRTAP5-1, YTHDF2, CARS2, TEDC2, SVBP, COA7, UQCRB, SLC25A5, RTN4IP1, MED25,
PTP4A2, SINHCAF, BRAT1, VPS45, DCAKD, BCS1L, CUL2, MED24, NDUFA1, MTFMT, USP1, UQCR10, NDUFS2, DDX28, DCAF15, OR1E2, CENPF, TADA2A, NSUN4, TWF1, UTP14A, NDUFAF6, MAPK1, MRM3, NDUFB6,
GLMN, CFDP1, GNB2, KIAA1143, YPEL3, BRAP, EHMT2, EMC4, PDCL, SKIC2, FH, ACACA, HEATR3, ADPRS, SOX9, FAM168A, ARMC6, CTC1, EIF5AL1, HMGN1, MDM2, DPM2, FAM219A, METTL15, TUBB4B,
NPB, PDS5A, MRPL54, PSMG1, H3C4, AKIRIN1, CPAMD8, CHCHD3, TEN1, PSTK, CYC1, MTIF2, RICTOR, FARS2, E2F3, UBE2H, ATP23, ATP5MG, H2AC8, TAF1D, PPA2, MT2A, GADD45GIP1, HEMK2, PYM1,
TFB1M, MED19, DIAPH3, UNC50, NSMCE1, UQCC3, HSF1, CRYGD, BRPF1, MRPL58, NFRKB, SREK1, NFATC2, WDR48, CDC42SE1, IMMT, TNNT2, PTGES3, SMCHD1, SETDB1, SSBP3, PITRM1, MRPL48, KIF2C, PSPC1,
IDH3A, MTERF3, NDUFB8, DMAC1, POLG, SLIRP, LRRC37A3, NDUFA8
